Organism: Homo sapiens
Source: Harmonizome dataset InterPro Predicted Protein Domain Annotations
Set type: protein domain
Association: protein-protein domain associations by sequence similarity to domain signatures
Measurement: association by computational motif search

Genes (7):
ADGRV1, DCTPP1, LGI1, LGI2, LGI3, LGI4, TSPEAR

Gene list: EAR
The organ of hearing. (BRENDA Tissue and Enzyme Source Ontology, BTO_0000368)
Link: https://www.ebi.ac.uk/interpro/entry/IPR009039
